Organism: Homo sapiens
Source: Rat Genome Database disease ontology annotations
Evidence codes: IAGP association of genotype and phenotype

Genes annotated directly (2):
- APC (APC regulator of Wnt signaling pathway): IAGP from OMIM; IAGP from ClinVar PMID:10083733; IAGP from ClinVar PMID:10713886; 15 more
- C3 (complement C3): IAGP from ClinVar PMID:25741868

Disease: Gastric Adenocarcinoma and Proximal Polyposis of the Stomach
Identifier: DOID:9002722
Synonyms: fundic gland polyposis; GAPPS; polyposis of gastric fundus without polyposis coli
Parent terms: is a gastric adenocarcinoma; is a Gastric Polyposis
